Organism: Homo sapiens
Source: GenCC gene-disease validity submissions

Genes (1):
- CDHR1 (cadherin related family member 1): definitive (autosomal recessive, Ambry Genetics); strong (autosomal recessive, Labcorp Genetics (formerly Invitae)) PMID:20805371 PMID:23591405; definitive (autosomal recessive, G2P) PMID:20087419 PMID:20805371

Disease: cone-rod dystrophy 15
Identifier: MONDO:0013348
